Organism: Caenorhabditis elegans
Source: Gene Ontology annotations
Aspect: molecular function
Evidence codes: IBA biological aspect of ancestor; IEA electronic annotation; ISS sequence or structural similarity

Genes annotated directly (1):
- gars-1: enables, IEA; ISS; IBA

GO term: glycine-tRNA ligase activity
Catalysis of the reaction: ATP + glycine + tRNA(Gly) = AMP + diphosphate + glycyl-tRNA(Gly).
Identifier: GO:0004820
Synonyms: glycyl-tRNA synthetase activity
Parent terms: is a aminoacyl-tRNA ligase activity
